Organism: Mus musculus
Source: miEAA, GO Annotations indirect mature

microRNAs (2):
- mmu-miR-30e-5p
- mmu-miR-758-3p

microRNA set: negative regulation of leukocyte activation (GO:0002695)
